# combined oxidative phosphorylation deficiency

Organism: Mus musculus
Source: Rat Genome Database disease ontology annotations
Evidence codes: IAGP association of genotype and phenotype

A mitochondrial metabolism disease that is characterized by growth retardation, microcephaly, hypertonia, encephalopathy, cardiomyopathy and liver dysfunction.

Genes annotated directly (1):
- Mto1 (mitochondrial tRNA translation optimization 1): IAGP from MouseDO

Further genes annotated to more specific terms (60):
- Txn2 (thioredoxin 2)
- Aars2 (alanyl-tRNA synthetase 2, mitochondrial)
- Mars2 (methionine-tRNA synthetase 2 (mitochondrial))
- Gfm2 (G elongation factor, mitochondrial 2)
- Mrpl39 (mitochondrial ribosomal protein L39)
- Gtpbp3 (GTP binding protein 3)
- Mrps23 (mitochondrial ribosomal protein S23)
- Mrps7 (mitchondrial ribosomal protein S7)
- Lyrm4 (LYR motif containing 4)
- Atp5f1a (ATP synthase F1 subunit alpha)
- Mrpl12 (mitochondrial ribosomal protein L12)
- Trmt10c (tRNA methyltransferase 10C, mitochondrial RNase P subunit)
- Fars2 (phenylalanine-tRNA synthetase 2, mitochondrial)
- Gatc (glutamyl-tRNA amidotransferase subunit C)
- Mrps22 (mitochondrial ribosomal protein S22)
- Pnpt1 (polyribonucleotide nucleotidyltransferase 1)
- Mrps16 (mitochondrial ribosomal protein S16)
- Mrps28 (mitochondrial ribosomal protein S28)
- Qrsl1 (glutaminyl-tRNA synthase (glutamine-hydrolyzing)-like 1)
- Tars2 (threonyl-tRNA synthetase 2, mitochondrial (putative))
- Mrps34 (mitochondrial ribosomal protein S34)
- Fastkd2 (FAST kinase domains 2)
- Rmnd1 (required for meiotic nuclear division 1 homolog)
- Slc25a26 (solute carrier family 25 (mitochondrial carrier, phosphate carrier), member 26)
- Timm22 (translocase of inner mitochondrial membrane 22)
- Nsun3 (NOL1/NOP2/Sun domain family member 3)
- Gatb (glutamyl-tRNA amidotransferase subunit B)
- Nfs1 (nitrogen fixation gene 1 (S. cerevisiae))
- Mrpl44 (mitochondrial ribosomal protein L44)
- Trmt5 (TRM5 tRNA methyltransferase 5)
- Mtrfr (mitochondrial translation release factor in rescue)
- Sfxn4 (sideroflexin 4)
- Mrpl49 (mitochondrial ribosomal protein L49)
- Vars2 (valyl-tRNA synthetase 2, mitochondrial)
- Tsfm (Ts translation elongation factor, mitochondrial)
- Zmym2 (zinc finger, MYM-type 2)
- Micos13 (mitochondrial contact site and cristae organizing system subunit 13)
- C1qbp (complement component 1, q subcomponent binding protein)
- Mrpl3 (mitochondrial ribosomal protein L3)
- Crls1 (cardiolipin synthase 1)
- Mtfmt (mitochondrial methionyl-tRNA formyltransferase)
- Cars2 (cysteinyl-tRNA synthetase 2, mitochondrial)
- Prorp (protein only RNase P catalytic subunit)
- Ears2 (glutamyl-tRNA synthetase 2, mitochondrial)
- Mipep (mitochondrial intermediate peptidase)
- Trit1 (tRNA isopentenyltransferase 1)
- Tefm (transcription elongation factor, mitochondrial)
- Tamm41 (TAM41 mitochondrial translocator assembly and maintenance homolog)
- Elac2 (elaC ribonuclease Z 2)
- Polrmt (polymerase (RNA) mitochondrial (DNA directed))
- Mief2 (mitochondrial elongation factor 2)
- 1700066M21Rik (RIKEN cDNA 1700066M21 gene)
- Aifm1 (apoptosis-inducing factor, mitochondrion-associated 1)
- Gfm1 (G elongation factor, mitochondrial 1)
- Mrps2 (mitochondrial ribosomal protein S2)
- Nars2 (asparaginyl-tRNA synthetase 2 (mitochondrial)(putative))
- Ptcd3 (pentatricopeptide repeat domain 3)
- Mrps25 (mitochondrial ribosomal protein S25)
- Tufm (Tu translation elongation factor, mitochondrial)
- Mrps14 (mitochondrial ribosomal protein S14)

Identifier: DOID:0060286
Parent terms: is a mitochondrial metabolism disease
Child terms with annotated genes: combined oxidative phosphorylation deficiency 58 (1); combined oxidative phosphorylation deficiency 59 (1); combined oxidative phosphorylation deficiency 60 (1); combined oxidative phosphorylation deficiency 44 (1); combined oxidative phosphorylation deficiency 52 (1); combined oxidative phosphorylation deficiency 53 (1); combined oxidative phosphorylation deficiency 54 (1); combined oxidative phosphorylation deficiency 55 (1); combined oxidative phosphorylation deficiency 56 (1); combined oxidative phosphorylation deficiency 57 (1); combined oxidative phosphorylation deficiency 35 (1); combined oxidative phosphorylation deficiency 21 (1); combined oxidative phosphorylation deficiency 38 (1); combined oxidative phosphorylation deficiency 13 (1); combined oxidative phosphorylation deficiency 25 (1); combined oxidative phosphorylation deficiency 16 (1); combined oxidative phosphorylation deficiency 28 (1); combined oxidative phosphorylation deficiency 30 (1); combined oxidative phosphorylation deficiency 9 (1); combined oxidative phosphorylation deficiency 5 (1); combined oxidative phosphorylation deficiency 1 (6); combined oxidative phosphorylation deficiency 39 (1); combined oxidative phosphorylation deficiency 19 (1); combined oxidative phosphorylation deficiency 14 (1); combined oxidative phosphorylation deficiency 20 (1); combined oxidative phosphorylation deficiency 8 (1); combined oxidative phosphorylation deficiency 10 (1); combined oxidative phosphorylation deficiency 11 (1); combined oxidative phosphorylation deficiency 36 (1); combined oxidative phosphorylation deficiency 2 (1); combined oxidative phosphorylation deficiency 18 (1); combined oxidative phosphorylation deficiency 24 (1); combined oxidative phosphorylation deficiency 3 (1); combined oxidative phosphorylation deficiency 7 (1); combined oxidative phosphorylation deficiency 31 (1); combined oxidative phosphorylation deficiency 27 (1); combined oxidative phosphorylation deficiency 26 (1); combined oxidative phosphorylation deficiency 15 (1); combined oxidative phosphorylation deficiency 32 (1); combined oxidative phosphorylation deficiency 12 (1); combined oxidative phosphorylation deficiency 4 (1); combined oxidative phosphorylation deficiency 33 (1); combined oxidative phosphorylation deficiency 17 (1); combined oxidative phosphorylation deficiency 34 (1); combined oxidative phosphorylation deficiency 22 (1); combined oxidative phosphorylation deficiency 37 (1); combined oxidative phosphorylation deficiency 23 (1); combined oxidative phosphorylation deficiency 29 (1); combined oxidative phosphorylation deficiency 6 (1); combined oxidative phosphorylation deficiency 49 (1); combined oxidative phosphorylation deficiency 50 (1); combined oxidative phosphorylation deficiency 48 (1); combined oxidative phosphorylation deficiency 45 (1); combined oxidative phosphorylation deficiency 47 (1); combined oxidative phosphorylation deficiency 46 (1); combined oxidative phosphorylation deficiency 43 (1); combined oxidative phosphorylation deficiency 40 (2); combined oxidative phosphorylation deficiency 42 (1); combined oxidative phosphorylation deficiency 41 (1); combined oxidative phosphorylation deficiency 51 (1)
